# tissue regeneration

Organism: Xenopus tropicalis
Source: Gene Ontology annotations
Aspect: biological process
Evidence codes: IEA electronic annotation

The regrowth of lost or destroyed tissues.

Genes annotated directly: acts upstream of or within, IEA (4):
- mustn1 (musculoskeletal, embryonic nuclear protein 1)
- ninj1 (ninjurin 1)
- ninj2 (ninjurin 2)
- LOC100493356 (ninjurin-2)

Further genes annotated to more specific terms (2):
- akirin1 (akirin 1)
- tmem182 (transmembrane protein 182)

Identifier: GO:0042246
Parent terms: is a regeneration; is a developmental growth; is a animal gross anatomical part developmental process
Child terms with annotated genes: skeletal muscle tissue regeneration (2)
